Organism: Homo sapiens
Source: Harmonizome dataset GeneRIF Biological Term Annotations
Set type: biological term
Association: gene-biological term associations from literature-supported statements describing functions of genes
Measurement: association by literature curation

Genes (34):
- ADIPOQ (adiponectin, C1Q and collagen domain containing)
- ADRB3 (adrenoceptor beta 3)
- APLN (apelin)
- CRY2 (cryptochrome circadian regulator 2)
- DIO2 (iodothyronine deiodinase 2)
- FGF19 (fibroblast growth factor 19)
- FGF21 (fibroblast growth factor 21)
- FTO (FTO alpha-ketoglutarate dependent dioxygenase)
- GCK (glucokinase)
- GHRL (ghrelin and obestatin prepropeptide)
- GPBAR1 (G protein-coupled bile acid receptor 1)
- IL6 (interleukin 6)
- IL6R (interleukin 6 receptor)
- IL6ST (interleukin 6 cytokine family signal transducer)
- INS (insulin)
- IRF4 (interferon regulatory factor 4)
- LEP (leptin)
- MC4R (melanocortin 4 receptor)
- MGAT2 (alpha-1,6-mannosyl-glycoprotein 2-beta-N-acetylglucosaminyltransferase)
- MTNR1B (melatonin receptor 1B)
- NOS3 (nitric oxide synthase 3)
- NRIP1 (nuclear receptor interacting protein 1)
- PPARG (peroxisome proliferator activated receptor gamma)
- PPARGC1A (PPARG coactivator 1 alpha)
- RETN (resistin)
- SIRT1 (sirtuin 1)
- SOD2 (superoxide dismutase 2)
- STAR (steroidogenic acute regulatory protein)
- TERT (telomerase reverse transcriptase)
- TRPA1 (transient receptor potential cation channel subfamily A member 1)
- TRPV1 (transient receptor potential cation channel subfamily V member 1)
- UCP1 (uncoupling protein 1)
- UCP2 (uncoupling protein 2)
- UCP3 (uncoupling protein 3)

Gene set: expenditure
